asciminib
Homo sapiens, Probes & Drugs

Targets (4):
- ABL1 (ABL proto-oncogene 1, non-receptor tyrosine kinase): allosteric modulator, inhibitor; biochemical pActivity 9.07; cellular pActivity 9.6; drug target
- BCR (BCR activator of RhoGEF and GTPase): inhibitor; biochemical pActivity 8.3; cellular pActivity 8.63; drug target
- CRBN (cereblon): cellular pActivity 8.24
- KCNH2 (potassium voltage-gated channel subfamily H member 2): biochemical pActivity 4.58
